Organism: Homo sapiens
Source: Harmonizome dataset DISEASES Text-mining Gene-Disease Association Evidence Scores
Set type: disease
Association: gene-disease associations from automated text-mining of biomedical literature
Measurement: association by text-mining

Genes (24):
- CTTN (cortactin)
- PAX8 (paired box 8)
- ZNF135 (zinc finger protein 135)
- IFNA21 (interferon alpha 21)
- KRT7 (keratin 7)
- IFNA17 (interferon alpha 17)
- SMARCB1 (SWI/SNF related BAF chromatin remodeling complex subunit B1)
- VCL (vinculin)
- MYOG (myogenin)
- IL2 (interleukin 2)
- GATA3 (GATA binding protein 3)
- PTGER4 (prostaglandin E receptor 4)
- CA9 (carbonic anhydrase 9)
- TAP1 (transporter 1, ATP binding cassette subfamily B member)
- PAX2 (paired box 2)
- TSC2 (TSC complex subunit 2)
- PDGFRA (platelet derived growth factor receptor alpha)
- MB (myoglobin)
- SRC (SRC proto-oncogene, non-receptor tyrosine kinase)
- THBD (thrombomodulin)
- IFNA2 (interferon alpha 2)
- HIF1A (hypoxia inducible factor 1 subunit alpha)
- CHGA (chromogranin A)
- CDH1 (cadherin 1)

Set: sarcomatoid renal cell carcinoma
